Organism: Xenopus tropicalis
Source: Gene Ontology annotations
Aspect: biological process
Evidence codes: IBA biological aspect of ancestor

Genes annotated directly (1):
- tbccd1 (TBCC domain containing 1): involved in, IBA

GO term: maintenance of Golgi location
Any process in which the Golgi is maintained in a specific location within a cell and prevented from moving elsewhere.
Identifier: GO:0051684
Synonyms: maintenance of Golgi apparatus localization; maintenance of Golgi body localization
Parent terms: is a Golgi localization; is a maintenance of organelle location
